warfarin response
Homo sapiens, Harmonizome dataset GAD Gene-Disease Associations

Set type: disease
Association: gene-disease associations curated from genetic association studies
Measurement: genetic association by data aggregation from genome-wide association and other genetic association studies

Genes (14):
- F7 (coagulation factor VII)
- CYP4F2 (cytochrome P450 family 4 subfamily F member 2)
- CYP2C9 (cytochrome P450 family 2 subfamily C member 9)
- ORM2 (orosomucoid 2)
- EPHX1 (epoxide hydrolase 1)
- ORM1 (orosomucoid 1)
- VKORC1 (vitamin K epoxide reductase complex subunit 1)
- CYP2C19 (cytochrome P450 family 2 subfamily C member 19)
- GGCX (gamma-glutamyl carboxylase)
- CALU (calumenin)
- PROC (protein C, inactivator of coagulation factors Va and VIIIa)
- APOE (apolipoprotein E)
- CYP2C18 (cytochrome P450 family 2 subfamily C member 18)
- F2 (coagulation factor II, thrombin)
